Organism: Homo sapiens
Source: Harmonizome dataset HMDB Metabolites of Enzymes
Set type: metabolite
Association: protein-metabolite associations by manual literature curation
Measurement: association by literature curation

Genes (34):
APOA5 LIPA CETP APOE PNLIP MOGAT2 CPT1A MTTP CPT2 PNLIPRP2 PNPLA3 MOGAT1 CEL SLC27A1 DGAT2 APOC3 LIPC CES1 PLB1 P4HB APOB APOA1 DGAT1 CPT1B LPL
LIPE LIPF PNPLA4 CD36 LIPG PNLIPRP1 MGLL MOGAT3 APOA4

Set: TG(22:5(4Z,7Z,10Z,13Z,16Z)/20:5(5Z,8Z,11Z,14Z,17Z)/22:5(7Z,10Z,13Z,16Z,19Z))
Link: http://www.hmdb.ca/metabolites/HMDB55122
